developmental delay, hypotonia, and impaired language
Caenorhabditis elegans, Alliance of Genome Resources disease annotations

An autosomal dominant intellectual developmental disorder characterized by variably impaired intellectual development usually with hypotonia, mild motor delay, and language difficulties that has material basis in heterozygous mutation in the FBXW7 gene on chromosome 4q31.

Identifier: DOID:0070420
Synonyms: DEDHIL; FBXW7-RELATED CONDITION
Parent terms: is a autosomal dominant intellectual developmental disorder; is a Language Development Disorders; is a Muscle Hypotonia; is a Developmental Disabilities
Evidence codes: IEA electronic annotation

Associated genes (1):
- sel-10 (F-box/WD repeat-containing protein sel-10): implicated via orthology, IEA based on FBXW7 (Hsa), ago (Dme)
